Organism: Homo sapiens
Source: Enrichr library DisGeNET
Set type: genes associated with a disease
Resource: https://www.disgenet.org

Genes (61):
- ACTB (actin beta)
- ACTG1 (actin gamma 1)
- ADA2 (adenosine deaminase 2)
- ALG2 (ALG2 alpha-1,3/1,6-mannosyltransferase)
- ALG3 (ALG3 alpha-1,3- mannosyltransferase)
- B3GLCT (beta 3-glucosyltransferase)
- BCOR (BCL6 corepressor)
- BMP4 (bone morphogenetic protein 4)
- C12orf57 (chromosome 12 open reading frame 57)
- CC2D2A (coiled-coil and C2 domain containing 2A)
- CEP290 (centrosomal protein 290)
- CHD7 (chromodomain helicase DNA binding protein 7)
- CRYAA (crystallin alpha A)
- FGFR1 (fibroblast growth factor receptor 1)
- FLNA (filamin A)
- GDF3 (growth differentiation factor 3)
- GRN (granulin precursor)
- HCCS (holocytochrome c synthase)
- HRAS (HRas proto-oncogene, GTPase)
- IGBP1 (immunoglobulin binding protein 1)
- IL17RA (interleukin 17 receptor A)
- INPP5E (inositol polyphosphate-5-phosphatase E)
- KIFBP (kinesin family binding protein)
- KRAS (KRas proto-oncogene, GTPase)
- LETM1 (leucine zipper and EF-hand containing transmembrane protein 1)
- MAF (MAF bZIP transcription factor)
- MBTPS2 (membrane bound transcription factor peptidase, site 2)
- MKS1 (MKS transition zone complex subunit 1)
- MYOC (myocilin)
- NAA10 (N-alpha-acetyltransferase 10, NatA catalytic subunit)
- NELFA (negative elongation factor complex member A)
- NRAS (NRAS proto-oncogene, GTPase)
- NSD2 (nuclear receptor binding SET domain protein 2)
- POGZ (pogo transposable element derived with ZNF domain)
- POLR1C (RNA polymerase I and III subunit C)
- POLR1D (RNA polymerase I and III subunit D)
- PORCN (porcupine O-acyltransferase)
- PTCH1 (patched 1)
- PTCH2 (patched 2)
- RB1 (RB transcriptional corepressor 1)
- RBP4 (retinol binding protein 4)
- RPGRIP1L (RPGRIP1 like)
- SALL4 (spalt like transcription factor 4)
- SEMA3E (semaphorin 3E)
- SHH (sonic hedgehog signaling molecule)
- SIN3A (SIN3 transcription regulator family member A)
- SMCHD1 (structural maintenance of chromosomes flexible hinge domain containing 1)
- SRD5A3 (steroid 5 alpha-reductase 3)
- SUFU (SUFU negative regulator of hedgehog signaling)
- TBX22 (T-box transcription factor 22)
- TCOF1 (treacle ribosome biogenesis factor 1)
- TENM3 (teneurin transmembrane protein 3)
- TFAP2A (transcription factor AP-2 alpha)
- TMEM138 (transmembrane protein 138)
- TMEM216 (transmembrane protein 216)
- TMEM231 (transmembrane protein 231)
- TMEM237 (transmembrane protein 237)
- TMEM67 (transmembrane protein 67)
- WNT3 (Wnt family member 3)
- YAP1 (Yes1 associated transcriptional regulator)
- ZNF423 (zinc finger protein 423)

Gene set: Coloboma of iris
